# negative regulation of myotube differentiation

Organism: Mus musculus
Source: miEAA, miRPathDB GO Biological process mature

microRNAs (1):
mmu-miR-2861
